positive regulation of insulin receptor signaling pathway
Homo sapiens, Harmonizome dataset GO Biological Process Annotations

Any process that increases the frequency, rate or extent of insulin receptor signaling. (Gene Ontology, GO_0046628)

Link: http://amigo.geneontology.org/amigo/term/GO:0046628
Set type: biological process
Association: gene-biological process associations from curated gene annotations
Measurement: association by literature curation

Genes (11):
ADIPOR1, C1QTNF12, IGF2, INS, IRS1, LEP, OSBPL8, PRKCZ, SERPINA12, SIRT1, SRC
